Organism: Saccharomyces cerevisiae S288C
Source: Alliance of Genome Resources disease annotations
Evidence codes: IEA electronic annotation; ISS sequence or structural similarity

Associated genes (7):
- DUN1 (serine/threonine protein kinase DUN1): marker via orthology, IEA based on CHEK2 (Hsa)
- HEM3 (hydroxymethylbilane synthase): marker via orthology, IEA based on HMBS (Hsa)
- HNT2 (bis(5'-adenosyl)-triphosphatase): marker via orthology, IEA based on FHIT (Hsa)
- HSL7 (protein arginine N-methyltransferase): marker via orthology, IEA based on PRMT5 (Hsa)
- PHO8 (alkaline phosphatase PHO8): implicated, ISS based on ALPP (Hsa) PMID:25860149
- POL30 (proliferating cell nuclear antigen): marker via orthology, IEA based on PCNA (Hsa)
- VPS75 (Vps75p): marker via orthology, IEA based on TSPY1 (Hsa)

Disease: seminoma
A germinoma that has material basis in cells that make sperm and eggs.
Identifier: DOID:4440
Synonyms: pure seminoma; seminomas
Parent terms: is a germ cell cancer; is a germinoma
